Organism: Homo sapiens
Source: Harmonizome dataset GeneSigDB Published Gene Signatures
Set type: PubMedID
Association: gene-PubMedID associations by PubMedID of publication reporting gene signature
Measurement: association by data aggregation

Genes (102):
IGFBP5 ST6GALNAC5 HS3ST1 C1QB SHROOM3 GZMA FXYD3 COL11A1 CXCL9 CXCL1 HLA-DMA OPRPN HLA-DMB ETV1 SEMA3B CHI3L1 AIF1 KRT35 ESRP1 PLET1 FPR2 FCGR1A NES STK39 TFAP2C
SPINT1 ESYT3 FGL2 TPD52L1 KRTAP8-1 FLNC ID4 LIMCH1 ERBB3 EPHA2 COL9A1 UBD ARG1 GPX2 JCHAIN SOCS2 ACTN4 CCR5 SCRG1 LMO4 IRX3 IER3 THBS1 CSN3 CLDN7
SLC29A1 PSMB9 BGLAP LBP RHPN2 KCNN4 DUSP6 PSMB10 BTN1A1 LCN2 RBP1 LALBA SLC25A19 FLVCR2 NPNT GBP7 ERRFI1 PDE9A ALDOC S100A8 SLC60A1 G0S2 LTBP2 CCR1 S100A9
EMID1 GBP2 ACSL4 GALNT3 IGHG1 HEY1 BKGD TOM1L1 GBP1 PLAC8 CFAP100 SERPINE2 SOX10 CA12 NNAT WWC1 CPE ADORA1 EPCAM ANPEP GBE1 PHLDA1 ZBTB16 KIT RTN1
SLPI LY6D

Set: 15793299-TableA
Study: PMID:15793299
Link: http://genesigdb.org/genesigdb/signaturedetail.jsp?signatureId=15793299-TableA
